# ZCCHC11 human tf ARCHS4 coexpression

Organism: Homo sapiens
Source: Enrichr library ARCHS4 TFs Coexp
Set type: genes whose expression correlates most with the named gene across public RNA-seq samples
Resource: http://amp.pharm.mssm.edu/archs4

Genes (299):
ABCA9, ABHD18, AC010287.1, AC073657.1, AC156455.2, ADAMTSL3, AGO3, AK9, AL023806.1, AL365202.1, ALG11, AMN1, ANKRD10, ANKRD12, ANKRD36, ANKRD36B, ANKRD36BP2, ANKRD36C, AP006285.1, AP006285.2, AP4S1, ARHGAP28, ARID4B, ARK2C, ARL17A,
ARL17B, ASB18, ASB3, ASTN2, ATP9B, ATRX, BAZ2B, BCLAF3, BLOC1S6, BMS1P1, BPTF, BRWD1, C12orf76, C1orf167, C2orf81, C2orf92, CA5A, CATSPER2, CCDC122, CCDC144A, CCDC30, CCDC81, CCDC88A, CCDC90B, CD200,
CEP290, CEP41, CFAP69, CFL1P1, CHD1, CHD2, CHD7, CHD9, CIBAR1, CLN5, CPLANE1, CROCCP3, CRYBB2P1, CTC-281F24.3, CTD-2554C21.2, CXADR, CXXC4, CYB5R5, CYP46A1, DAAM1, DCAF16, DCC, DDHD1, DPYSL2, DRAXIN,
DYNAP, DYNC2LI1, DZANK1, EFCAB3, EFCAB6, EFHC1, ELAVL4, ERV3-1, ETNK1, FAM228B, FAM241A, FBXL2, FBXL20, FNBP1L, FOXG1, FOXL2NB, FRK, FSD1L, FSIP2, FZD3, GARRE1, GDAP1L1, GK5, GNRHR2, GPR137C,
GREB1L, GUSBP2, GYG2P1, HCAR1, HELB, HLA-L, HNRNPH1, HSD11B1L, IFT81, IGFL4, INTU, IZUMO2, KANSL1, KATNBL1, KCNJ5, KCNV1, KCTD19, KIAA1328, KIF3A, KIR3DX1, KLHL7, KMT2A, KMT2E, L3MBTL1, LDHAL6CP,
LHFPL5, LINC02210, LINC02898, LRRC37A2, LRRC49, LUC7L3, MAB21L3, MAGI2, MAP1B, MARCHF6, MBD5, MCF2L2, MDM4, MED17, MGA, MIPOL1, MLLT11, MORC4, N4BP2, N4BP2L2, NEDD4, NINL, NIPBL, NME7, NOPCHAP1,
NOVA1, NPAP1, NR2C1, NREP, NSD3, NUGGC, ODF2L, OGA, OLA1P3, ORC4, PAAF1, PAN3, PATE4, PBRM1, PCDH11Y, PCDHA10, PCDHA4, PCDHA9, PCNX4, PGAP1, PGM5P2, PHIP, PKD1L2, PNISR, POU3F3,
PPIP5K2, PRDM5, PTBP2, RAPGEF6, RBBP4, RBM39, RBM6, REV3L, RFX3, RGPD1, RGPD5, RIC3, RIMKLB, RNFT2, RO60, RP1-76C18.1, RP11-1023L17.1, RP11-124L9.1, RP11-124L9.2, RP11-153M7.3, RP11-307A17.2, RP11-455G16.1, RP11-551L14.4, RP11-722G7.1, RP11-749H20.3,
RP3-449O17.1, RP5-1000K24.2, RPAIN, RPAP2, RRN3P1, RUFY2, SANBR, SCAPER, SETBP1, SFT2D2, SHPRH, SKIDA1, SLFN12L, SLX4IP, SMIM8, SOX11, SPATA6L, SPINK9, SRGAP3, SRSF11, SRSF12, ST8SIA1, STARD9, STK3, STMN1,
SUZ12P1, SYNE2, TBC1D32, TBCK, TCTN1, TEX9, TIA1, TIGD1, TMEM105, TMEM116, TMEM212, TMSB15A, TMSB15B, TNRC6B, TPTE2P2, TRIM73, TRMT9B, TTC3, TUBA1A, TULP4, UBE2Q2P2, UBN2, UGGT2, USP33, USP49,
VPS13B, WDPCP, WSB1, WTIP, ZBTB25, ZBTB37, ZBTB8B, ZC3H6, ZC3H8, ZDHHC15, ZNF160, ZNF195, ZNF254, ZNF280D, ZNF286A, ZNF286B, ZNF292, ZNF326, ZNF333, ZNF347, ZNF37A, ZNF37BP, ZNF382, ZNF397, ZNF43,
ZNF431, ZNF471, ZNF493, ZNF506, ZNF519, ZNF521, ZNF527, ZNF532, ZNF559, ZNF562, ZNF587, ZNF605, ZNF608, ZNF626, ZNF674, ZNF708, ZNF713, ZNF714, ZNF791, ZNF814, ZNF835, ZNF891, ZNF91, ZSCAN30
